Regulation of Hydrolase Activity (GO:0051336)
Homo sapiens, Enrichr library GO Biological Process 2026

Set type: genes annotated to a Gene Ontology biological process
Resource: http://www.geneontology.org/

Genes (30):
PPP1R17, RABGAP1, ITGB1BP1, EPHA4, ATP5IF1, FGD5, GPR137B, PLXNB2, RAB3GAP2, TBC1D15, SOD1, NTRK2, ARHGEF5, ADAP1, FGD1, PROM2, CDK5RAP3, SIPA1L1, FGD6, RAPGEF6, TBC1D10B, NGEF, ARHGAP44, FGD3, RAP1GAP,
FGD4, DAB2IP, RALBP1, FGD2, POPDC1
